GO term: Bcl3-Bcl10 complex
Species: Canis lupus familiaris
Database: Gene Ontology annotations
Description: A protein complex containing Bcl3 and Bcl10, which forms when Akt1 is activated by TNF-alpha to phosphorylate Bcl10; the Bcl3-Bcl10 complex is translocated to the nucleus.
Identifier: GO:0032996
Parent terms: is a intracellular protein-containing complex
Aspect: cellular component
Evidence codes: IBA biological aspect of ancestor; IEA electronic annotation

Genes annotated directly (1):
- BCL3 (BCL3 transcription coactivator): part of, IBA; IEA
